Organism: Homo sapiens
Source: Enrichr library CCLE Proteomics 2020
Set type: proteins with high abundance in a cell line or tissue by mass spectrometry
Resource: https://portals.broadinstitute.org/ccle

Genes (436):
ADAMTSL1, ADGRL1, ADGRL3, ADPRS, AFF3, AHDC1, AK4, AK5, ALDH9A1, AMPH, ANKRD17, ANKRD20A1, APBA1, APBA2, ARL10, ARMC7, ARPC1A, ARPP21, ATG4A, ATP6V1G2, ATXN2, B3GALNT1, BAALC, BCL7C, BHLHE22,
BOC, BRMS1L, C19orf12, C1orf53, C5orf22, CADM2, CADM3, CAMK1, CAMKK1, CAP2, CAVIN2, CBFA2T2, CBX8, CCDC180, CCDC77, CCHCR1, CDC34, CDC37L1, CDC7, CDH12, CDH5, CDK2AP1, CDK4, CELF1, CELF4,
CEP15, CEP63, CFL2, CHAC2, CHAF1B, CHCHD6, CHGA, CIBAR1, CKB, CLP1, CLPB, CLSTN1, CNN3, CNRIP1, COBLL1, COL15A1, COL19A1, COL4A6, COLGALT2, COMMD3-BMI1, CPA4, CPE, CPLX1, CPLX2, CPSF2,
CRLF1, CRTAC1, CRYAB, CRYBG3, CRYZL1, CSAD, CSTF1, CTNND2, CXADR, CXorf49, DAPL1, DAXX, DBF4, DBR1, DCHS2, DCLK2, DGCR6L, DIXDC1, DNAH6, DNAJC21, DNAJC6, DNTT, DOT1L, DPF1, DPYSL5,
DUSP6, EFNA5, EFR3B, EIF2B3, ELAVL2, ELAVL3, ELAVL4, ELN, ELOVL2, ENC1, ENO2, EPHA3, EPHA5, ERC1, ERI3, FAM241A, FBXO4, FDXR, FKBP4, FLJ22184, FOXA1, FOXD2, FOXD3, FRA10AC1, FSBP,
FSTL1, GAGE2A, GAGE3, GAGE7, GAP43, GAS2, GEMIN2, GET3, GFAP, GGT7, GLDC, GMPS, GNB1, GNB3, GNB4, GNG4, GNG5, GOLGA8H, GPC3, GPC4, GPC6, GPM6A, GPSM1, GPX4, GRIP1,
GSTA2, GSTA5, GTF2A1, H3C15, HDAC2, HHIP, HMGCS1, HNRNPLL, HOXC4, HSPA4L, ICAM5, IDI1, IGFBPL1, ILF3, INSM1, ITGA7, JADE1, JADE3, JAG2, JAM2, JUN, KANSL1L, KDM1A, KDR, KIF1B,
KIF5A, KIF5C, KLHL24, KPNA4, KPTN, KRI1, L1TD1, LAMP5, LGALSL, LIMCH1, LRIG3, LRRC47, LRRC7, LTBP1, LTBP3, MAGEA1, MAGEA12, MAGEB4, MAGI3, MALSU1, MAML3, MAP2, MAP3K20, MAP4K2, MAPK8IP3,
MAPT, MAU2, MCM4, MCM8, MCTP1, MEOX2, MKS1, MLIP, MMACHC, MOB4, MPND, MRPL39, MTAP, MTCL3, MTF1, MYH7, NACAD, NADK, NANP, NAPA, NAPB, NATD1, NAXE, NEFM, NEGR1,
NELL2, NEO1, NFASC, NFIA, NFIB, NFIC, NFIX, NFYB, NICOL1, NKIRAS1, NKX2-2, NLGN1, NOPCHAP1, NOVA1, NOVA2, NPR3, NPTX1, NR2C2AP, NTS, NUDT10, NUDT12, NUDT16, NUDT2, NUDT3, NXT1,
OGT, OLFM2, OTULIN, OXR1, PAGE1, PAIP1, PAK1, PAM, PANX2, PAX6, PAX9, PAXBP1, PBX1, PCDHB2, PCDHGA11, PCM1, PDE1A, PEG10, PEX5, PGRMC1, PGRMC2, PHYHIPL, PIK3R2, PLEKHA3, PMVK,
PODXL2, POGK, POLG, POLR2H, POU3F2, PPAT, PPOX, PPP2R1A, PPP2R1B, PPP3R1, PPP3R2, PRCP, PRKAB2, PRKD1, PRPF19, PRPS1, PRPS2, PRR3, PRRX1, PRUNE1, PSIP1, PSTPIP1, PTPRD, RAB3A, RAD1,
RAD21, RALGAPA1, RAVER2, RBBP9, RBFOX2, RECK, RFC4, RGP1, RILPL1, RIMOC1, RIOX2, RNF115, RNF157, RNF214, ROBO2, RSBN1, RSF1, RTL8A, RTN4RL2, RUFY3, RUNX1T1, RUVBL1, RUVBL2, SAE1, SALL2,
SBSPON, SCG2, SCG3, SECISBP2L, SEMA4F, SEPTIN3, SEPTIN5, SERPINI1, SETMAR, SGCB, SH3GL2, SHF, SIX2, SLC29A2, SLC4A10, SLC8A1, SLX4, SMARCA2, SMARCB1, SMARCD1, SMC3, SMCR8, SNAP25, SNX16, SOX1,
SOX2, SPECC1, SPICE1, SPOP, SPRYD4, SS18L2, SSX1, SSX2, SSX2IP, STIMATE-MUSTN1, STK36, STRN3, STX1A, SUPT7L, TAF5, TASOR2, TBCC, TBX18, TESC, TFDP2, THAP12, THSD7A, TMEFF1, TMX4, TOPBP1,
TOX, TPMT, TPR, TRAPPC3, TRAPPC4, TRAPPC6B, TRIM41, TRIM65, TRMT6, TRMT61A, TRPS1, TSPY10, TSPYL5, TUBA3C, TUBB, TXLNB, TXNL4A, UBALD1, UBE2K, UBOX5, UNC13C, UVSSA, VAV3, VCP, VCY,
VPS37C, VPS50, VWF, WASF3, WDR12, WDR45, WDR70, XTBD1, XYLB, ZBTB17, ZBTB18, ZBTB20, ZBTB21, ZBTB3, ZBTB35, ZEB1, ZFPM2, ZFYVE9, ZHX1, ZHX3, ZIC5, ZMYND19, ZNF121, ZNF148, ZNF219,
ZNF239, ZNF281, ZNF326, ZNF358, ZNF484, ZNF512B, ZNF521, ZNF536, ZNF579, ZNF711, ZNF836

Gene list: NCIH446 LUNG TenPx38
